# IL17RA

Organism: Homo sapiens
Source: Harmonizome dataset Pathway Commons Protein-Protein Interactions
Set type: interacting protein
Association: protein-protein associations from low-throughput or high-throughput protein-protein interaction data
Measurement: association by data aggregation

interleukin 17 receptor A. Interleukin 17A (IL17A) is a proinflammatory cytokine secreted by activated T-lymphocytes. It is a potent inducer of the maturation of CD34-positive hematopoietic precursors into neutrophils. The transmembrane protein encoded by this gene (interleukin 17A receptor; IL17RA) is a ubiquitous type I membrane glycoprotein that binds with low affinity to interleukin 17A. Interleukin 17A and its receptor play a pathogenic role in many inflammatory and autoimmune diseases such as rheumatoid arthritis. Like other cytokine receptors, this receptor likely has a multimeric structure. Alternative splicing results in multiple transcript variants encoding different isoforms. [provided by RefSeq, Feb 2014] (NCBI Entrez Gene Database, 23765)

Genes (6):
TRAF6 TRAF3IP2 IL17RE MAP3K7 UBC IL17A

Link: http://www.ncbi.nlm.nih.gov/gene/23765
